Arid1b (AT-rich interaction domain 1B)
Mus musculus, TransmiR v3, ChIP-seq

Level 1: binding at a predicted promoter (4):
mmu-mir-6370, mmu-mir-7055, mmu-mir-6236, mmu-mir-101c

Level 2: binding at a promoter supported by high-throughput data (8):
- mmu-mir-7068
- mmu-mir-6900
- mmu-mir-7652
- mmu-mir-5619
- mmu-mir-697
- mmu-mir-1960
- mmu-mir-7674
- mmu-mir-186
